Organism: Rattus norvegicus
Source: Rat Genome Database disease ontology annotations
Evidence codes: ISO sequence orthology

Genes annotated directly (1):
- Dock11 (dedicator of cytokinesis 11): ISO from OMIM; ISO from ClinVar PMID:25741868

Disease: AUTOINFLAMMATORY DISEASE, MULTISYSTEM, WITH IMMUNE DYSREGULATION, X-LINKED
This disease is an X-linked recessive disorder with onset of symptoms in infancy or early childhood. Affected individuals present with highly variable symptoms. Laboratory studies are consistent with immune dysregulation, including altered B-cell subsets and variably elevated proinflammatory cytokines. Detailed functional studies of platelets, red cells, and T lymphocytes suggest that abnormal actin cytoskeleton remodeling is a basic defect, indicating that this disorder can be classified as an immune-related actinopathy.
Identifier: DOID:9006328
Synonyms: ADMIDX; DOCK11 deficiency; DOCK11-related disorder; INBORN ERROR OF HEMATOPOIESIS AND IMMUNITY WITH SYSTEMIC INFLAMMATION AND NORMOCYTIC ANEMIA; X-linked multisystem autoinflammatory disease with immune dysregulation
Parent terms: is a primary immunodeficiency disease; is a Hereditary Autoinflammatory Diseases
